# peroxisome membrane class-1 targeting sequence binding (GO:0036105)

Organism: Mus musculus
Source: miEAA, GO Annotations indirect mature

microRNAs (2):
- mmu-miR-324-3p
- mmu-miR-694
